Organism: Schizosaccharomyces pombe
Source: PomBase single-locus phenotype annotations

Genes whose perturbation gives this phenotype (1):
- ade4 (amidophosphoribosyltransferase Ade4): aza1-1 (unknown, Not assayed or wild type, Enzyme assay data) PMID:4314233

Phenotype: increased 5-phosphoribose 1-diphosphate binding
A molecular function phenotype in which occurrence of 5-phosphoribose 1-diphosphate binding by a gene product (usually a protein) in a mutant is increased. The affected gene product may be encoded by the mutated gene, or by a different gene.
Identifier: FYPO:0002307
Synonyms: increased 5-O-phosphono-alpha-D-ribofuranosyl diphosphate binding; increased phosphoribosylpyrophosphate binding
Parent terms: is a abnormal 5-phosphoribose 1-diphosphate binding
